Disease: common variable immunodeficiency 8
Species: Rattus norvegicus
Database: Alliance of Genome Resources disease annotations
Description: A common variable immunodeficiency that has material basis in homozygous mutation in the LRBA gene on chromosome 4q31.
Identifier: DOID:0081151
Synonyms: COMBINED IMMUNODEFICIENCY DUE TO LRBA DEFICIENCY; common variable immunodeficiency-8 (CVID8) with autoimmunity; Common Variable Immunodeficiency 8, with Autoimmunity; CVID8; LRBA DEFICIENCY; LRBA-RELATED CONDITION
Parent terms: is a autosomal recessive disease; is a common variable immunodeficiency
Evidence codes: IEA electronic annotation

Associated genes (1):
- Lrba (LPS responsive beige-like anchor protein): implicated via orthology, IEA based on LRBA (Hsa)
